Organism: Homo sapiens
Source: CellMarker 2.0
Tissue: Skin
Condition: Squamous Cell Carcinoma

Marker genes (3):
- CLDN5 (claudin 5): experiment (PMID 32579974)
- VWF (von Willebrand factor): experiment (PMID 32579974)
- TFF3 (trefoil factor 3): experiment (PMID 32579974)

Cell type: Endothelial cell, Skin, Squamous Cell Carcinoma
Cell Ontology: CL:0000115
Papers: Multimodal Analysis of Composition and Spatial Architecture in Human Squamous Cell Carcinoma. Cell 2020 (PMID 32579974)
